GO term: ADP-ribosylglutamate-[protein] hydrolase activity
Species: Bos taurus
Database: Gene Ontology annotations
Description: Catalysis of the reaction: 5-O-(ADP-D-ribosyl)-L-glutamyl-[protein] + H2O = L-glutamyl-[protein] + ADP-D-ribose + H+.
Identifier: GO:0140293
Synonyms: ADP-ribosylglutamate hydrolase activity
Parent terms: is a hydrolase activity, hydrolyzing N-glycosyl compounds; is a catalytic activity, acting on a protein
Aspect: molecular function
Evidence codes: IBA biological aspect of ancestor; IEA electronic annotation; ISS sequence or structural similarity

Genes annotated directly (3):
- MACROD1 (mono-ADP ribosylhydrolase 1): enables, ISS; IBA; IEA
- MACROD2 (mono-ADP ribosylhydrolase 2): enables, IEA
- OARD1 (O-acyl-ADP-ribose deacylase 1): enables, ISS; IBA; IEA
